Organism: Candida albicans SC5314
Source: Gene Ontology annotations
Aspect: molecular function
Evidence codes: IBA biological aspect of ancestor; IEA electronic annotation

Genes annotated directly (1):
- CAALFM_C501960CA: enables, IEA; IBA

Genes annotated directly: enables, IBA (4):
- CAALFM_C208100WA (uncharacterized protein)
- AIF1
- CPD2
- CAALFM_C403190WA (uncharacterized protein)

GO term: electron-transferring-flavoprotein dehydrogenase activity
Catalysis of the reaction: a ubiquinone + reduced [electron-transfer flavoprotein] = a ubiquinol + H+ + oxidized [electron-transfer flavoprotein].
Identifier: GO:0004174
Parent terms: is a electron transfer activity; is a oxidoreductase activity, acting on the CH-NH group of donors, quinone or similar compound as acceptor
